Organism: Schizosaccharomyces pombe
Source: PomBase single-locus phenotype annotations

Genes whose perturbation gives this phenotype (2):
- mcm4 (MCM DNA helicase complex subunit Mcm4): mcm4delta (deletion, microscopy) PMID:8631307
- orc1 (origin recognition complex subunit Orc1): orp1-4 (unknown, Not assayed or wild type, Flow cytometry data) PMID:9392077; orp1-4 (unknown, Not assayed or wild type, microscopy) PMID:12186947

Phenotype: mitosis with unreplicated DNA
A cellular process phenotype in which cells attempt to undergo mitosis before they have begun to replicate genomic DNA.
Identifier: FYPO:0003012
Parent terms: is a premature mitosis
